Pathway: Sodium-coupled phosphate cotransporters
Species: Rattus norvegicus
Database: Reactome, Enrichment Map gene sets
Identifier: 10185545
Note: members projected from human orthologs

Genes (5):
Slc20a1, Slc20a2, Slc34a1, Slc34a2, Slc34a3
